Disease: orofaciodigital syndrome 21
Species: Homo sapiens
Database: GenCC gene-disease validity submissions
Identifier: MONDO:0975827

Genes (1):
- ZRSR2 (zinc finger CCCH-type, RNA binding motif and serine/arginine rich 2): strong (x-linked, PanelApp Australia) PMID:38158857
